FZR1 (Homo sapiens): relations recorded in curated interaction databases (part 2 of 2)

FZR1 interacts with MRPS5 (BioGRID) [PMID 33306668]; MRPS6 (BioGRID) [PMID 33306668]; MRPS7 (BioGRID) [PMID 33306668]; MRPS9 (BioGRID) [PMID 33306668]; MSH6 (BioGRID) [PMID 33306668]; MSI1 (BioGRID) [PMID 33306668]; MSI2 (BioGRID) [PMID 33306668]; MTA1 (BioGRID) [PMID 33306668]; MTA2 (BioGRID) [PMID 33306668]; MTA3 (BioGRID) [PMID 25640309]; MTCL1 (BioGRID) [PMID 33306668]; MTDH (BioGRID) [PMID 33306668]; MTHFD2 (BioGRID) [PMID 33306668]; MTREX (BioGRID) [PMID 33306668]; MYBBP1A (BioGRID) [PMID 33306668]; MYC (IntAct/BioGRID) [PMID 21150319, 28205554]; MYCBP (BioGRID) [PMID 33306668]; MYL6 (BioGRID) [PMID 33306668]; MYO10 (BioGRID) [PMID 33306668]; MZT2B (BioGRID) [PMID 33306668]; N4BP1 (BioGRID) [PMID 33306668]; NACA (BioGRID) [PMID 33306668]; NAF1 (BioGRID) [PMID 33306668]; NAP1L1 (BioGRID) [PMID 33306668]; NASP (BioGRID) [PMID 33306668].
FZR1 interacts with NAT10 (BioGRID) [PMID 33306668]; NAT2 (BioGRID) [PMID 25640309]; NCAPD3 (BioGRID) [PMID 33306668]; NCBP1 (BioGRID) [PMID 33306668]; NCBP2 (BioGRID) [PMID 33306668]; NCDN (BioGRID) [PMID 33306668]; NCKAP1L (BioGRID) [PMID 33306668]; NCL (BioGRID) [PMID 33306668]; NCOA3 (BioGRID) [PMID 33306668]; NDUFA4 (BioGRID) [PMID 33306668]; NDUFAF3 (BioGRID) [PMID 33306668]; NDUFS2 (BioGRID) [PMID 33306668]; NDUFS3 (BioGRID) [PMID 33306668]; NEDD9 (BIND/BioGRID) [PMID 15144564, 23539442]; NEK2 (BioGRID) [PMID 23160376, 25673878, 26387737, 36736316]; NF2 (BioGRID) [PMID 28205554]; NIFK (BioGRID) [PMID 33306668]; NINL (BioGRID) [PMID 17403670]; NKRF (BioGRID) [PMID 33306668]; NME4 (BioGRID) [PMID 33306668]; NOB1 (BioGRID) [PMID 33306668]; NOC2L (BioGRID) [PMID 33306668]; NOC3L (BioGRID) [PMID 33306668]; NOC4L (BioGRID) [PMID 33306668]; NOP14 (BioGRID) [PMID 33306668].
FZR1 interacts with NOP2 (BioGRID) [PMID 33306668]; NOP58 (BioGRID) [PMID 33306668]; NOX1 (BioGRID) [PMID 33306668]; NPM1 (BioGRID) [PMID 33306668]; NPM3 (BioGRID) [PMID 33306668]; NPPC (BioGRID) [PMID 33306668]; NSA2 (BioGRID) [PMID 33306668]; NSUN2 (BioGRID) [PMID 33306668]; NUDT21 (BioGRID) [PMID 33306668]; NUFIP2 (BioGRID) [PMID 33306668]; NUP153 (BioGRID) [PMID 33306668]; NUP155 (BioGRID) [PMID 33306668]; NUP98 (BioGRID) [PMID 27097363]; NUSAP1 (BioGRID) [PMID 33306668]; NXF1 (BioGRID) [PMID 33306668]; OSBPL8 (BioGRID) [PMID 33306668]; OTUD7B (BioGRID) [PMID 29973362]; PA2G4 (BioGRID) [PMID 33306668]; PABPC1 (BioGRID) [PMID 33306668]; PABPC4 (BioGRID) [PMID 33306668]; PABPN1 (BioGRID) [PMID 33306668]; PAIP1 (BioGRID) [PMID 33306668]; PAM16 (BioGRID) [PMID 33306668]; PARK7 (BioGRID) [PMID 33306668]; PARP1 (BioGRID) [PMID 33306668].
FZR1 interacts with PARP4 (BioGRID) [PMID 33306668]; PAX3 (BioGRID) [PMID 26329581]; PCBP2 (BioGRID) [PMID 33306668]; PCDH10 (BioGRID) [PMID 33306668]; PCDHAC1 (BioGRID) [PMID 33306668]; PCLAF (BioGRID) [PMID 21700221, 33306668]; PCNA (BioGRID) [PMID 33306668]; PDCD11 (BioGRID) [PMID 33306668]; PDCD5 (BioGRID) [PMID 33306668]; PDCL (BioGRID) [PMID 33306668]; PDGFRA (BioGRID) [PMID 28205554]; PDHB (BioGRID) [PMID 33306668]; PDIA6 (BioGRID) [PMID 33306668]; PDS5A (BioGRID) [PMID 33306668]; PECAM1 (BioGRID) [PMID 31489637]; PELO (BioGRID) [PMID 33306668]; PFDN1 (BioGRID) [PMID 33306668]; PFDN2 (BioGRID) [PMID 33306668]; PFDN4 (BioGRID) [PMID 33306668]; PFDN5 (BioGRID) [PMID 33306668]; PFDN6 (BioGRID) [PMID 33306668]; PFKFB3 (BioGRID) [PMID 33306668]; PFN1 (BioGRID) [PMID 33306668]; PGAM5 (BioGRID) [PMID 33306668]; PHAX (BioGRID) [PMID 33306668].
FZR1 interacts with PHB1 (BioGRID) [PMID 33306668]; PHF5A (BioGRID) [PMID 33306668]; PHF6 (BioGRID) [PMID 33306668]; PHF8 (BioGRID) [PMID 23979597, 33306668]; PIM1 (BioGRID) [PMID 20663873]; PIP5K1A (BioGRID) [PMID 33306668]; PITX2 (BioGRID) [PMID 33306668]; PKM (BioGRID) [PMID 33306668]; PLAA (BioGRID) [PMID 33306668]; PLCH2 (BioGRID) [PMID 33306668]; PLK1 (BioGRID) [PMID 21700221, 23160376, 23972993, 26387737, 29166606, 33306668]; PLRG1 (BioGRID) [PMID 33306668]; PNO1 (BioGRID) [PMID 33306668]; POLR1C (BioGRID) [PMID 33306668]; POLR2B (BioGRID) [PMID 33306668]; POP1 (BioGRID) [PMID 33306668]; POP7 (BioGRID) [PMID 33306668]; PPFIA1 (BioGRID) [PMID 33306668]; PPIE (BioGRID) [PMID 33306668]; PPIH (BioGRID) [PMID 33306668]; PPIL1 (BioGRID) [PMID 33306668]; PPM1B (BioGRID) [PMID 33306668]; PPM1G (BioGRID) [PMID 33306668]; PPP1CA (BioGRID) [PMID 33306668]; PPP1CB (BioGRID) [PMID 33306668].
FZR1 interacts with PPP1R10 (BioGRID) [PMID 33306668]; PPP1R15A (BioGRID) [PMID 33306668]; PPP2R1A (BioGRID) [PMID 33306668]; PPP2R2A (BioGRID) [PMID 33306668]; PPP2R5B (BioGRID) [PMID 33306668]; PPP4R2 (BioGRID) [PMID 33306668]; PPP6C (BioGRID) [PMID 33306668]; PPP6R3 (BioGRID) [PMID 33306668]; PRC1 (BioGRID) [PMID 33306668]; PRDX1 (BioGRID) [PMID 33306668]; PRKCI (BioGRID) [PMID 33306668]; PRKDC (BioGRID) [PMID 26221070]; PRKN (BioGRID) [PMID 26387737]; PRMT5 (BioGRID) [PMID 33306668]; PRP4K (BioGRID) [PMID 33306668]; PRPF18 (BioGRID) [PMID 33306668]; PRPF19 (BioGRID) [PMID 33306668]; PRPF3 (BioGRID) [PMID 33306668]; PRPF31 (BioGRID) [PMID 33306668]; PRPF4 (BioGRID) [PMID 33306668]; PRPF6 (BioGRID) [PMID 33306668]; PRPF8 (BioGRID) [PMID 33306668]; PRPS1L1 (BioGRID) [PMID 33306668]; PRR36 (IntAct/BioGRID) [PMID 28514442, 33961781]; PRRC2A (BioGRID) [PMID 33306668].
FZR1 interacts with PRRC2C (BioGRID) [PMID 33306668]; PSMA2 (BioGRID) [PMID 33306668]; PSMA3 (BioGRID) [PMID 33306668]; PSMA4 (BioGRID) [PMID 33306668]; PSMA5 (BioGRID) [PMID 33306668]; PSMA6 (BioGRID) [PMID 33306668]; PSMA7 (BioGRID) [PMID 33306668]; PSMB1 (BioGRID) [PMID 33306668]; PSMB2 (BioGRID) [PMID 33306668]; PSMB3 (BioGRID) [PMID 33306668]; PSMB4 (BioGRID) [PMID 33306668]; PSMB5 (BioGRID) [PMID 33306668]; PSMB7 (BioGRID) [PMID 33306668]; PSMC1 (BioGRID) [PMID 33306668]; PSMC2 (BioGRID) [PMID 33306668]; PSMC3 (BioGRID) [PMID 33306668]; PSMC3IP (BioGRID) [PMID 25640309]; PSMC4 (BioGRID) [PMID 33306668]; PSMC5 (BioGRID) [PMID 33306668]; PSMC6 (BioGRID) [PMID 33306668]; PSMD1 (BioGRID) [PMID 33306668]; PSMD11 (BioGRID) [PMID 33306668]; PSMD12 (BioGRID) [PMID 33306668]; PSMD13 (BioGRID) [PMID 33306668]; PSMD14 (BioGRID) [PMID 33306668].
FZR1 interacts with PSMD2 (BioGRID) [PMID 33306668]; PSMD3 (BioGRID) [PMID 33306668]; PSMD4 (BioGRID) [PMID 33306668]; PSMD6 (BioGRID) [PMID 33306668]; PSMD7 (BioGRID) [PMID 33306668]; PSMD8 (BioGRID) [PMID 33306668]; PSME2 (BioGRID) [PMID 33306668]; PSME3 (BioGRID) [PMID 33306668]; PTBP1 (BioGRID) [PMID 33306668]; PTCD3 (BioGRID) [PMID 33306668]; PTEN (BioGRID) [PMID 21241890, 24811168]; PTGES2 (BioGRID) [PMID 33306668]; PTGES3 (BioGRID) [PMID 33306668]; PTP4A3 (BioGRID) [PMID 30498084]; PTPN14 (BioGRID) [PMID 33306668]; PTRH2 (BioGRID) [PMID 33306668]; PTTG1 (DIP/BioGRID) [PMID 10922056, 11562349, 12956947, 16413484, 16479161, 18485873 and 18 more]; PURA (BioGRID) [PMID 33306668]; PWP1 (BioGRID) [PMID 33306668]; PWP2 (BioGRID) [PMID 33306668]; PYCR1 (BioGRID) [PMID 33306668]; PYCR3 (BioGRID) [PMID 33306668]; PYM1 (BioGRID) [PMID 33306668]; QARS1 (BioGRID) [PMID 33306668]; QKI (BioGRID) [PMID 33306668].
FZR1 interacts with QPCT (BioGRID) [PMID 33306668]; QPCTL (BioGRID) [PMID 33306668]; QPRT (BioGRID) [PMID 33306668]; RAB27A (BioGRID) [PMID 33306668]; RAB5A (BioGRID) [PMID 33306668]; RAB6A (BioGRID) [PMID 33306668]; RAC2 (BioGRID) [PMID 33306668]; RACGAP1 (BioGRID) [PMID 23696789, 33306668]; RACK1 (BioGRID) [PMID 33306668]; RAD17 (IntAct) [PMID 20424596]; RAD51C (BioGRID) [PMID 33306668]; RAN (BioGRID) [PMID 33306668]; RAP1B (BioGRID) [PMID 33306668]; RARA (BioGRID) [PMID 33306668]; RASSF1 (BioGRID) [PMID 28205554]; RB1 (BioGRID/HPRD) [PMID 17187060, 33971196]; RBBP4 (BioGRID) [PMID 33306668]; RBBP8 (BioGRID) [PMID 25349192]; RBIS (BioGRID) [PMID 33306668]; RBM10 (BioGRID) [PMID 33306668]; RBM14 (BioGRID) [PMID 33306668]; RBM15 (BioGRID) [PMID 33306668]; RBM17 (BioGRID) [PMID 33306668]; RBM25 (BioGRID) [PMID 33306668]; RBM26 (BioGRID) [PMID 33306668].
FZR1 interacts with RBM28 (BioGRID) [PMID 33306668]; RBM3 (BioGRID) [PMID 33306668]; RBM34 (BioGRID) [PMID 33306668]; RBM39 (BioGRID) [PMID 33306668]; RBM42 (BioGRID) [PMID 33306668]; RBM4B (BioGRID) [PMID 33306668]; RBM7 (BioGRID) [PMID 33306668]; RBMX (BioGRID) [PMID 33306668]; RBMX2 (BioGRID) [PMID 33306668]; RCC2 (BioGRID) [PMID 33306668]; RCN2 (BioGRID) [PMID 33306668]; RFC1 (BioGRID) [PMID 33306668]; RFC2 (BioGRID) [PMID 33306668]; RFC3 (BioGRID) [PMID 33306668]; RFC4 (BioGRID) [PMID 33306668]; RFC5 (BioGRID) [PMID 33306668]; RGS11 (BioGRID) [PMID 33306668]; RHOC (BioGRID) [PMID 33306668]; RIOK1 (BioGRID) [PMID 33306668]; RIOX2 (BioGRID) [PMID 33306668]; RLF (BioGRID) [PMID 33306668]; RNF157 (BioGRID) [PMID 28655764]; RNF166 (BioGRID) [PMID 33306668]; RNF34 (BioGRID) [PMID 21903591]; RNF7 (BioGRID) [PMID 32905768].
FZR1 interacts with RNGTT (BioGRID) [PMID 33306668]; RO60 (BioGRID) [PMID 33306668]; RPL10 (BioGRID) [PMID 33306668]; RPL10A (BioGRID) [PMID 33306668]; RPL11 (BioGRID) [PMID 33306668]; RPL12 (BioGRID) [PMID 33306668]; RPL13 (BioGRID) [PMID 33306668]; RPL13A (BioGRID) [PMID 33306668]; RPL14 (BioGRID) [PMID 33306668]; RPL15 (BioGRID) [PMID 33306668]; RPL17 (BioGRID) [PMID 33306668]; RPL18 (BioGRID) [PMID 33306668]; RPL18A (BioGRID) [PMID 33306668]; RPL19 (BioGRID) [PMID 33306668]; RPL21 (BioGRID) [PMID 33306668]; RPL22 (BioGRID) [PMID 33306668]; RPL22L1 (BioGRID) [PMID 33306668]; RPL23 (BioGRID) [PMID 33306668]; RPL23A (BioGRID) [PMID 33306668]; RPL24 (BioGRID) [PMID 33306668]; RPL24P4 (BioGRID) [PMID 33306668]; RPL26 (BioGRID) [PMID 33306668]; RPL27 (BioGRID) [PMID 33306668]; RPL27A (BioGRID) [PMID 33306668]; RPL30 (BioGRID) [PMID 33306668].
FZR1 interacts with RPL31 (BioGRID) [PMID 33306668]; RPL32 (BioGRID) [PMID 33306668]; RPL35 (BioGRID) [PMID 33306668]; RPL35A (BioGRID) [PMID 33306668]; RPL36 (BioGRID) [PMID 33306668]; RPL37A (BioGRID) [PMID 33306668]; RPL38 (BioGRID) [PMID 33306668]; RPL6 (BioGRID) [PMID 33306668]; RPL7 (BioGRID) [PMID 33306668]; RPL7A (BioGRID) [PMID 33306668]; RPL9 (BioGRID) [PMID 33306668]; RPL9P7 (BioGRID) [PMID 33306668]; RPL9P8 (BioGRID) [PMID 33306668]; RPLP0 (BioGRID) [PMID 33306668]; RPLP1 (BioGRID) [PMID 33306668]; RPLP2 (BioGRID) [PMID 33306668]; RPP25L (BioGRID) [PMID 33306668]; RPP30 (BioGRID) [PMID 33306668]; RPS10 (BioGRID) [PMID 33306668]; RPS12 (BioGRID) [PMID 33306668]; RPS13 (BioGRID) [PMID 33306668]; RPS14 (BioGRID) [PMID 33306668]; RPS15 (BioGRID) [PMID 33306668]; RPS15A (BioGRID) [PMID 33306668]; RPS16 (BioGRID) [PMID 33306668].
FZR1 interacts with RPS17 (BioGRID) [PMID 33306668]; RPS18 (BioGRID) [PMID 33306668]; RPS19 (BioGRID) [PMID 33306668]; RPS20 (BioGRID) [PMID 33306668]; RPS21 (BioGRID) [PMID 33306668]; RPS23 (BioGRID) [PMID 33306668]; RPS24 (BioGRID) [PMID 33306668]; RPS25 (BioGRID) [PMID 33306668]; RPS26 (BioGRID) [PMID 33306668]; RPS27 (BioGRID) [PMID 33306668]; RPS28 (BioGRID) [PMID 33306668]; RPS29 (BioGRID) [PMID 33306668]; RPS3 (BioGRID) [PMID 33306668]; RPS3A (BioGRID) [PMID 33306668]; RPS4X (BioGRID) [PMID 33306668]; RPS5 (BioGRID) [PMID 33306668]; RPS6 (BioGRID) [PMID 33306668]; RPS7 (BioGRID) [PMID 33306668]; RPS8 (BioGRID) [PMID 33306668]; RPS9 (BioGRID) [PMID 33306668]; RPSA (BioGRID) [PMID 33306668]; RRBP1 (BioGRID) [PMID 33306668]; RRM1 (BioGRID) [PMID 33306668]; RRM2 (IntAct/BioGRID) [PMID 22632967, 26186194, 28514442, 33306668, 33961781]; RRM2B (IntAct/BioGRID) [PMID 28514442, 33961781].
FZR1 interacts with RRP1B (BioGRID) [PMID 33306668]; RSL1D1 (BioGRID) [PMID 33306668]; RTCA (BioGRID) [PMID 33306668]; RTCB (BioGRID) [PMID 33306668]; RUVBL1 (BioGRID) [PMID 33306668]; RUVBL2 (BioGRID) [PMID 33306668]; SART1 (BioGRID) [PMID 33306668]; SART3 (BioGRID) [PMID 33306668]; SASS6 (BioGRID) [PMID 31722219]; SCAPER (BioGRID) [PMID 33306668]; SCIN (BioGRID) [PMID 33306668]; SCRT2 (BioGRID) [PMID 33306668]; SDHA (BioGRID) [PMID 33306668]; SDHB (BioGRID) [PMID 33306668]; SEC61B (BioGRID) [PMID 33306668]; SEC63 (BioGRID) [PMID 33306668]; SENP2 (BioGRID) [PMID 25483061]; SERBP1 (BioGRID) [PMID 33306668]; SERINC1 (BioGRID) [PMID 33306668]; SERPINH1 (BioGRID) [PMID 33306668]; SET (BioGRID) [PMID 33306668]; SF3A1 (BioGRID) [PMID 33306668]; SF3B1 (BioGRID) [PMID 33306668]; SF3B2 (BioGRID) [PMID 33306668]; SF3B3 (BioGRID) [PMID 33306668].
FZR1 interacts with SF3B4 (BioGRID) [PMID 33306668]; SFPQ (BioGRID) [PMID 33306668]; SFXN1 (BioGRID) [PMID 33306668]; SGPL1 (BioGRID) [PMID 33306668]; SGTA (BioGRID) [PMID 33306668]; SHCBP1L (BioGRID) [PMID 33306668]; SIRT2 (IntAct/BioGRID) [PMID 22014574]; SIX1 (BioGRID) [PMID 17130831]; SKIC8 (BioGRID) [PMID 33306668]; SKIL (BioGRID/HPRD) [PMID 11691834]; SKP1 (BioGRID) [PMID 33306668, 33961781]; SKP2 (BIND/IntAct/BioGRID/HPRD) [PMID 15014502, 15014503, 19270695, 19686743, 20663873, 21212736 and 8 more]; SLBP (BioGRID) [PMID 33306668]; SLC25A3 (BioGRID) [PMID 33306668]; SLC25A6 (BioGRID) [PMID 33306668]; SLC3A2 (BioGRID) [PMID 33306668]; SLC6A6 (BioGRID) [PMID 33306668]; SLIRP (BioGRID) [PMID 33306668]; SMAD4 (BioGRID) [PMID 33306668]; SMARCC1 (BioGRID) [PMID 33306668]; SMC2 (BioGRID) [PMID 33306668]; SMC4 (BioGRID) [PMID 33306668]; SMCHD1 (BioGRID) [PMID 33306668]; SMG1 (BioGRID) [PMID 33306668]; SMNDC1 (BioGRID) [PMID 33306668].
FZR1 interacts with SMU1 (BioGRID) [PMID 33306668]; SMURF1 (BioGRID) [PMID 22152476, 22949615]; SND1 (BioGRID) [PMID 33306668]; SNIP1 (BioGRID) [PMID 33306668]; SNRNP200 (BioGRID) [PMID 33306668]; SNRNP40 (BioGRID) [PMID 33306668]; SNRNP70 (BioGRID) [PMID 33306668]; SNRPA (BioGRID) [PMID 33306668]; SNRPA1 (BioGRID) [PMID 33306668]; SNRPB (BioGRID) [PMID 33306668]; SNRPC (BioGRID) [PMID 33306668]; SNRPD2 (BioGRID) [PMID 33306668]; SNRPD3 (BioGRID) [PMID 33306668]; SNRPE (BioGRID) [PMID 33306668]; SNU13 (BioGRID) [PMID 33306668]; SOX2 (BioGRID) [PMID 23972993]; SOX4 (BioGRID) [PMID 28205554]; SPEG (BioGRID) [PMID 33306668]; SPIN1 (BioGRID) [PMID 33306668]; SPOP (BioGRID) [PMID 29160310]; SPRTN (BioGRID) [PMID 23042605]; SPSB4 (BioGRID) [PMID 33961781]; SPTLC2 (BioGRID) [PMID 33306668]; SRC (BioGRID) [PMID 31420536]; SRP14 (BioGRID) [PMID 33306668].
FZR1 interacts with SRP54 (BioGRID) [PMID 33306668]; SRP68 (IntAct/BioGRID) [PMID 28514442, 33306668, 33961781]; SRP72 (BioGRID) [PMID 33306668]; SRP9 (BioGRID) [PMID 33306668]; SRPK1 (BioGRID) [PMID 33306668]; SRPRA (BioGRID) [PMID 33306668]; SRRM1 (BioGRID) [PMID 33306668]; SRRM2 (BioGRID) [PMID 33306668]; SRRT (BioGRID) [PMID 33306668]; SRSF1 (BioGRID) [PMID 33306668]; SRSF10 (BioGRID) [PMID 33306668]; SRSF5 (BioGRID) [PMID 33306668]; SRSF6 (BioGRID) [PMID 33306668]; SRSF7 (BioGRID) [PMID 33306668]; SRSF9 (BioGRID) [PMID 33306668]; SSB (BioGRID) [PMID 33306668]; SSBP1 (BioGRID) [PMID 33306668]; SSR3 (BioGRID) [PMID 33306668]; SSR4 (BioGRID) [PMID 33306668]; ST13 (BioGRID) [PMID 33306668]; STAU1 (BioGRID) [PMID 24906885, 33306668]; STAU2 (BioGRID) [PMID 33306668]; STIP1 (BioGRID) [PMID 33306668]; STK11 (BioGRID) [PMID 28205554]; STOML2 (BioGRID) [PMID 33306668].
FZR1 interacts with STRAP (BioGRID) [PMID 33306668]; STT3A (BioGRID) [PMID 33306668]; STUB1 (BioGRID) [PMID 33306668]; SYNCRIP (BioGRID) [PMID 33306668]; TACC3 (BioGRID) [PMID 19823035, 25375378]; TARDBP (BioGRID) [PMID 33306668]; TAS2R13 (BioGRID) [PMID 20064487]; TBK1 (BioGRID) [PMID 33310066]; TBL2 (BioGRID) [PMID 33306668]; TBP (BioGRID) [PMID 33306668]; TCF25 (BioGRID) [PMID 33306668]; TCOF1 (BioGRID) [PMID 33306668]; TEAD2 (BioGRID) [PMID 28205554]; TEC (BioGRID) [PMID 33306668]; TECR (BioGRID) [PMID 33306668]; TENM1 (BioGRID) [PMID 33306668]; TERF1 (BioGRID) [PMID 33306668]; TERT (BioGRID) [PMID 28205554]; TFAM (BioGRID) [PMID 33306668]; THRSP (BioGRID) [PMID 25640309]; TIMM44 (BioGRID) [PMID 33306668]; TIMM50 (BioGRID) [PMID 33306668]; TK1 (IntAct/BioGRID) [PMID 14701726, 17227951, 28514442, 33306668, 33961781]; TMA16 (BioGRID) [PMID 33306668]; TMBIM6 (BioGRID) [PMID 33306668].
FZR1 interacts with TMCO1 (BioGRID) [PMID 33306668]; TMED10 (BioGRID) [PMID 33306668]; TMED9 (BioGRID) [PMID 33306668]; TMEM201 (BioGRID) [PMID 33306668]; TMEM33 (BioGRID) [PMID 33306668]; TMEM41B (BioGRID) [PMID 33306668]; TMEM70 (BioGRID) [PMID 33306668]; TMPO (BioGRID) [PMID 33306668]; TMX1 (BioGRID) [PMID 33306668]; TNFRSF8 (BioGRID) [PMID 33306668]; TNRC6B (BioGRID) [PMID 33306668]; TOP1 (BioGRID) [PMID 33306668]; TOP3B (BioGRID) [PMID 35748872]; TP53 (BioGRID) [PMID 10922056, 33306668]; TPX2 (BioGRID) [PMID 16287863]; TRA2B (BioGRID) [PMID 33306668]; TRAFD1 (BioGRID) [PMID 33306668]; TRIM25 (BioGRID) [PMID 29117863, 33306668]; TRIM28 (BioGRID) [PMID 33306668]; TRIM33 (BioGRID) [PMID 23160376]; TRIP4 (BioGRID) [PMID 33306668]; TRMT10C (BioGRID) [PMID 33306668]; TRMT112 (BioGRID) [PMID 33306668]; TRMT1L (BioGRID) [PMID 33306668]; TRMT6 (BioGRID) [PMID 33306668].
FZR1 interacts with TROAP (BioGRID) [PMID 33306668]; TSEN34 (BioGRID) [PMID 33306668]; TSNAX (BioGRID) [PMID 33306668]; TSPYL1 (BioGRID) [PMID 33306668]; TSR1 (BioGRID) [PMID 33306668]; TTC1 (BioGRID) [PMID 33306668]; TTC39A (BioGRID) [PMID 33306668]; TTC39B (BioGRID) [PMID 33306668]; TTF2 (BioGRID) [PMID 33306668]; TTK (BioGRID) [PMID 20729194, 33306668]; TTN (BioGRID) [PMID 33306668]; TUBB2A (BioGRID) [PMID 33306668]; TUBB4A (BioGRID) [PMID 33306668]; TUBB6 (BioGRID) [PMID 33306668]; TUFM (BioGRID) [PMID 33306668]; TXLNA (BioGRID) [PMID 33306668]; TXNRD1 (BioGRID) [PMID 33306668]; U2AF1 (BioGRID) [PMID 33306668]; U2AF2 (BioGRID) [PMID 33306668]; UBAP2 (BioGRID) [PMID 33306668]; UBAP2L (BioGRID) [PMID 33306668]; UBB (BioGRID) [PMID 33306668]; UBE2C (BioGRID) [PMID 18485873, 19822757, 21700221, 32905768]; UBE2D1 (BioGRID) [PMID 18485873]; UBE2D3 (BioGRID) [PMID 18485873].
FZR1 interacts with UBE2K (BioGRID) [PMID 18485873]; UBE2O (BioGRID) [PMID 33306668]; UBE2S (IntAct/DIP/BioGRID) [PMID 19822757, 23708001, 25306918, 25306923, 32905768]; UBL4A (BioGRID) [PMID 33306668]; UBQLN2 (BioGRID) [PMID 33306668]; UBR5 (BioGRID) [PMID 33306668]; UHRF1 (BioGRID) [PMID 33306668]; UNC13C (BioGRID) [PMID 33306668]; UPF1 (BioGRID) [PMID 33306668]; UPF2 (BioGRID) [PMID 33306668]; UPF3B (BioGRID) [PMID 33306668]; UQCC3 (BioGRID) [PMID 33306668]; UQCRB (BioGRID) [PMID 33306668]; USP1 (BioGRID) [PMID 21768287, 23589330]; USP10 (BioGRID) [PMID 33306668]; USP13 (BioGRID) [PMID 35397714]; USP34 (BioGRID) [PMID 33306668]; USP35 (BioGRID) [PMID 29449677, 36357379]; USP37 (IntAct/BioGRID) [PMID 21596315, 25347529, 28514442, 33306668, 33961781]; USP39 (BioGRID) [PMID 33306668]; USP7 (BioGRID) [PMID 33306668]; USP9X (BioGRID) [PMID 33306668]; UTP11 (BioGRID) [PMID 33306668]; UTP14C (BioGRID) [PMID 33306668]; UTP3 (BioGRID) [PMID 33306668].
FZR1 interacts with VAPB (BioGRID) [PMID 33306668]; VAT1 (BioGRID) [PMID 33306668]; VBP1 (BioGRID) [PMID 33306668]; VDAC2 (BioGRID) [PMID 33306668]; VHL (IntAct/BioGRID) [PMID 20802534]; VIM (BioGRID) [PMID 33306668]; VN1R5 (BioGRID) [PMID 33306668]; WDHD1 (BioGRID) [PMID 33306668]; WDR11 (BioGRID) [PMID 33306668]; WDR36 (BioGRID) [PMID 33306668]; WDR5 (BioGRID) [PMID 32076268]; WDR77 (BioGRID) [PMID 33306668]; WDR82 (BioGRID) [PMID 33306668]; WTAP (BioGRID) [PMID 33306668]; XPO1 (BioGRID) [PMID 31420536]; XRCC5 (BioGRID) [PMID 33306668]; XRCC6 (BioGRID) [PMID 33306668]; XRN2 (BioGRID) [PMID 33306668]; YAF2 (BioGRID) [PMID 33306668]; YBX1 (BioGRID) [PMID 33306668]; YBX3 (BioGRID) [PMID 33306668]; YPEL5 (BioGRID) [PMID 33306668]; YTHDC2 (BioGRID) [PMID 33306668]; YTHDF1 (BioGRID) [PMID 33306668]; YTHDF2 (BioGRID) [PMID 33306668].
FZR1 interacts with YTHDF3 (BioGRID) [PMID 33306668]; YWHAE (BioGRID) [PMID 33306668]; YWHAG (BioGRID) [PMID 33306668]; YWHAH (BioGRID) [PMID 33306668]; YWHAZ (BioGRID) [PMID 33306668]; ZBTB11 (BioGRID) [PMID 33306668]; ZBTB8OS (BioGRID) [PMID 33306668]; ZC3H11A (BioGRID) [PMID 33306668]; ZC3H12A (BioGRID) [PMID 33306668]; ZC3H15 (BioGRID) [PMID 33306668]; ZC3H18 (BioGRID) [PMID 33306668]; ZC3H4 (BioGRID) [PMID 33306668]; ZC3H8 (BioGRID) [PMID 33306668]; ZC3HAV1 (BioGRID) [PMID 33306668]; ZC3HC1 (BioGRID) [PMID 22205987]; ZCCHC3 (BioGRID) [PMID 33306668]; ZFR (BioGRID) [PMID 33306668]; ZNF207 (BioGRID) [PMID 33306668]; ZNF503 (BioGRID) [PMID 33306668]; ZNF593 (BioGRID) [PMID 33306668]; ZNF622 (BioGRID) [PMID 33306668]; ZNHIT1 (BioGRID) [PMID 33306668]; ZNHIT6 (BioGRID) [PMID 33306668]; ZRANB2 (BioGRID) [PMID 33306668]; ZRSR2 (BioGRID) [PMID 33306668].